Disease: linear skin defects with multiple congenital anomalies 3
Species: Danio rerio
Database: Alliance of Genome Resources disease annotations
Description: A linear skin defects with multiple congenital anomalies characterized by linear skin defects, cardiomyopathy, and various other congenital anomalies that has material basis in heterozygous mutation in the NDUFB11 gene on chromosome Xp11.3.
Identifier: DOID:0111876
Synonyms: linear skin defects with cardiomyopathy and other congenital anomalies; LSDMCA3
Parent terms: is a cardiomyopathy; is a X-linked dominant disease; is a MLS syndrome
Evidence codes: IEA electronic annotation

Associated genes (1):
- ndufb11 (NADH:ubiquinone oxidoreductase subunit B11): implicated via orthology, IEA based on NDUFB11 (Hsa)
